PMC5997284-NIHMS973253-supplement-4.xlsx-Sheet1-Overlap Of E2F1 And BrCIN100 E2F1
Homo sapiens, Enrichr library Rummagene transcription factors

Study: PMC5997284
Set type: gene sets mined from supplementary tables of open-access papers
Resource: https://rummagene.com/

Genes (72):
- E2F7 (E2F transcription factor 7)
- DLGAP5 (DLG associated protein 5)
- DEPDC1 (DEP domain containing 1)
- UBE2S (ubiquitin conjugating enzyme E2 S)
- CDT1 (chromatin licensing and DNA replication factor 1)
- NEK2 (NIMA related kinase 2)
- GMNN (geminin DNA replication inhibitor)
- CENPW (centromere protein W)
- E2F8 (E2F transcription factor 8)
- RAD54L (RAD54 like)
- MYBL2 (MYB proto-oncogene like 2)
- GMPS (guanosine monophosphate synthase)
- PIMREG (PICALM interacting mitotic regulator)
- TICRR (TOPBP1 interacting checkpoint and replication regulator)
- CDC45 (cell division cycle 45)
- HJURP (Holliday junction recognition protein)
- CDC25C (cell division cycle 25C)
- GINS1 (GINS complex subunit 1)
- CCNB2 (cyclin B2)
- FEN1 (flap structure-specific endonuclease 1)
- CENPN (centromere protein N)
- MCM7 (minichromosome maintenance complex component 7)
- KIF20A (kinesin family member 20A)
- CDC25A (cell division cycle 25A)
- NDC80 (NDC80 kinetochore complex component)
- EXO1 (exonuclease 1)
- CENPI (centromere protein I)
- TCF19 (transcription factor 19)
- ATAD2 (ATPase family AAA domain containing 2)
- TRIP13 (thyroid hormone receptor interactor 13)
- CCNA2 (cyclin A2)
- CDCA5 (cell division cycle associated 5)
- NUF2 (NUF2 component of NDC80 kinetochore complex)
- SGO1 (shugoshin 1)
- RACGAP1 (Rac GTPase activating protein 1)
- PLK1 (polo like kinase 1)
- PRC1 (protein regulator of cytokinesis 1)
- KIFC1 (kinesin family member C1)
- MELK (maternal embryonic leucine zipper kinase)
- KIF14 (kinesin family member 14)
- NCAPH (non-SMC condensin I complex subunit H)
- ESPL1 (extra spindle pole bodies like 1, separase)
- KIF4B (kinesin family member 4B)
- CLSPN (claspin)
- CHEK1 (checkpoint kinase 1)
- AURKB (aurora kinase B)
- STIL (STIL centriolar assembly protein)
- DEPDC1B (DEP domain containing 1B)
- BLM (BLM RecQ like helicase)
- KIF2C (kinesin family member 2C)
- KIF4A (kinesin family member 4A)
- TROAP (trophinin associated protein)
- DSCC1 (DNA replication and sister chromatid cohesion 1)
- FANCA (FA complementation group A)
- RBL1 (RB transcriptional corepressor like 1)
- TPX2 (TPX2 microtubule nucleation factor)
- UBE2C (ubiquitin conjugating enzyme E2 C)
- CEP55 (centrosomal protein 55)
- MCM10 (minichromosome maintenance 10 replication initiation factor)
- CKS1B (CDC28 protein kinase regulatory subunit 1B)
- RFC4 (replication factor C subunit 4)
- SLC7A5 (solute carrier family 7 member 5)
- CDK1 (cyclin dependent kinase 1)
- AGO2 (argonaute RISC catalytic component 2)
- MCM2 (minichromosome maintenance complex component 2)
- UBE2T (ubiquitin conjugating enzyme E2 T)
- RAD51AP1 (RAD51 associated protein 1)
- CENPO (centromere protein O)
- SPC25 (SPC25 component of NDC80 kinetochore complex)
- CENPA (centromere protein A)
- MCM4 (minichromosome maintenance complex component 4)
- ATAD5 (ATPase family AAA domain containing 5)
